Relations of Homo sapiens ALOX12 in MSigDB transcription factor motif sets, through Pathway Commons

ALOX12 has its expression controlled by SP1; TFCP2.